microRNA set: GO0030644 cellular chloride ion homeostasis
Species: Mus musculus
Database: miEAA, miRWalk GO mature

microRNAs (1):
mmu-miR-21a-5p
